Organism: Bos taurus
Source: Gene Ontology annotations
Aspect: biological process
Evidence codes: IEA electronic annotation

Genes annotated directly (1):
- ASCL2 (achaete-scute family bHLH transcription factor 2): involved in, IEA

GO term: chorionic trophoblast cell development
The process whose specific outcome is the progression of the chorionic trophoblast over time, from its formation to the mature structure. Cell development does not include the steps involved in committing a cell to a specific fate.
Identifier: GO:0060719
Parent terms: is a cell development; part of chorionic trophoblast cell differentiation
